Organism: Homo sapiens
Source: Probes & Drugs

Targets (14):
- HTR2B (5-hydroxytryptamine receptor 2B): biochemical pActivity 5.38
- HTR3B (5-hydroxytryptamine receptor 3B): biochemical pActivity 5.38
- HTR7 (5-hydroxytryptamine receptor 7): biochemical pActivity 5.38
- HTR5BP (5-hydroxytryptamine receptor 5B, pseudogene): biochemical pActivity 5.38
- HTR2A (5-hydroxytryptamine receptor 2A): biochemical pActivity 5.38
- HTR2C (5-hydroxytryptamine receptor 2C): biochemical pActivity 5.38
- HTR3A (5-hydroxytryptamine receptor 3A): biochemical pActivity 5.38
- HTR1D (5-hydroxytryptamine receptor 1D): biochemical pActivity 5.38
- HTR6 (5-hydroxytryptamine receptor 6): biochemical pActivity 5.38
- HTR1F (5-hydroxytryptamine receptor 1F): biochemical pActivity 5.38
- HTR4 (5-hydroxytryptamine receptor 4): biochemical pActivity 5.38
- HTR1B (5-hydroxytryptamine receptor 1B): biochemical pActivity 5.38
- HTR5A (5-hydroxytryptamine receptor 5A): biochemical pActivity 5.38
- HTR1A (5-hydroxytryptamine receptor 1A): biochemical pActivity 5.38

Compound: PD088784
